# PMC2737689__F2

Organism: Homo sapiens
Source: Harmonizome dataset PFOCR Pathway Figure Associations 2024
Set type: pathway
Association: protein-pathway associations extracted from figures in published literature
Measurement: association by literature curation

Multiple isoforms catalyze each step in the glycerol-3-phosphate pathway of TAG synthesis (Pathway Figure Optical Character Recognition, )

Genes (13):
ACSL1 AGPAT1 AGPAT2 AGPAT3 AGPAT4 AGPAT5 DGAT1 DGAT2 GPAT2 GPAT3 GPAT4 LPA PC

Study: PMC2737689
Link: https://pfocr.wikipathways.org/figures/PMC2737689__F2.html
